# abnormal dopaminergic neuron morphology

Organism: Mus musculus
Source: Mouse Genome Informatics, Mammalian Phenotype annotations of single-gene genotypes

any structural anomaly of the neurons that utilize dopamine as a neurotransmitter

Genes whose perturbation gives this phenotype (15):
- Pink1 (PTEN induced putative kinase 1): Pink1<tm1Hlw>/Pink1<tm1Hlw> PMID:21421046
- Lag3 (lymphocyte-activation gene 3): Lag3<tm1Doi>/Lag3<tm1Doi> PMID:27708076
- Vps35 (VPS35 retromer complex component): Vps35<Gt(RRK261)Byg>/Vps35<+> PMID:26203154; Vps35<tm1.1Mjff>/Vps35<tm1.1Mjff> PMID:33745227
- Khdrbs2 (KH domain containing, RNA binding, signal transduction associated 2): Khdrbs2<Tg(LRRK2*R1441G)135Cjli>/Khdrbs2<+> PMID:19503083
- Ntrk2 (neurotrophic tyrosine kinase, receptor, type 2): Ntrk2<tm1Bxu>/Ntrk2<tm1Bxu> PMID:21192928
- Hprt1 (hypoxanthine phosphoribosyltransferase 1): Hprt1<b-m3>/Y PMID:11297820; Hprt1<b-m3>/Hprt1<b-m3> PMID:7509865
- Chchd10 (coiled-coil-helix-coiled-coil-helix domain containing 10): Chchd10<em8Lutzy>/Chchd10<+> PMID:30877432
- Spr (sepiapterin reductase): Spr<tm1Spo>/Spr<tm1Spo> PMID:16532389
- Snca (synuclein, alpha): Snca<tm1Sud>/Snca<tm1Sud> PMID:12732244; Snca<tm1Rosl>/Snca<tm1Rosl> PMID:10707987
- Slc18a2 (solute carrier family 18 (vesicular monoamine), member 2): Slc18a2<tm1Edw>/Slc18a2<tm1Edw> PMID:15496457
- Lmx1b (LIM homeobox transcription factor 1 beta): Lmx1b<tm1Rjo>/Lmx1b<tm1Rjo> PMID:21752929
- Otp (orthopedia homeobox): Otp<tm1Asim>/Otp<tm1Asim> PMID:17481897
- Slc6a3 (solute carrier family 6 (neurotransmitter transporter, dopamine), member 3): Slc6a3<tm1Hhg>/Slc6a3<tm1Hhg> PMID:16754872
- Trappc9 (trafficking protein particle complex 9): Trappc9<em1Xyli>/Trappc9<em1Xyli> PMID:33208359
- Dscam (DS cell adhesion molecule): Dscam<3J>/Dscam<3J> PMID:23300735

Further genes annotated to more specific terms (30):
Ferd3l Fmo1 Chchd2 Prkn Grn Hipk2 Tshr Chrna4 Mir425 Nr4a2 Adcyap1 Wdr45 Id2 2310039L15Rik Gfra1 Tmem175 Sncg Tgfb2 Reln Drd2 Pitx3 Kcnj6 Pgam5 En1 Immt
Lmx1a Park7 Cdh2 Tgfb3 Minar2

Identifier: MP:0003243
Parent terms: is a abnormal neuron morphology
Child terms with annotated genes: loss of dopaminergic neurons (15); decreased dopaminergic neuron number (23); ectopic dopaminergic neuron (1)
